BOI1
Saccharomyces cerevisiae, YeastEnrichr library PPI Hubs BioGRID 2018

Set type: interaction partners of the named gene

Genes (93):
AAG1, ACC1, ADG3, AFR1, AIM3, AIM44, BEM1, BEM2, BOI1, BOI2, BUD6, CBK1, CCR4, CDC14, CDC24, CDC3, CDC42, CDC55, CHD1, CLB3, COQ1, CRM1, DIG1, DIG2, DSE1,
EHD3, EPO1, EXO70, EXO84, FBP26, FIR1, FKS1, FMP48, FUS3, HEK2, HHT1, HHT2, HOF1, HOG1, HSP82, HXT11, IML1, ISW1, KCC4, KIN2, LGE1, MCM6, MED7, MET31, MIG1,
MMS22, MNN14, MSB1, MTH1, NAB2, NBA1, NBP2, NDC80, NIS1, PAB1, PAR32, PEX3, PHO4, PUF2, PUF3, RAS1, RGA2, RHO4, RIM11, RRP7, RSR1, RTT106, SEC1, SEC15, SEC3,
SEC4, SEC5, SEC6, SEC8, SER3, SRY1, SSN8, STD1, STE20, TOS7, TPK1, VPS13, VPS74, YDR239C, YER158C, YJR056C, YNL234W, ZDS2
